microRNA set: Drug metabolism - other enzymes
Species: Homo sapiens
Database: miEAA, KEGG mature

microRNAs (694):
hsa-miR-130b-3p, hsa-miR-181d-3p, hsa-miR-425-5p, hsa-miR-874-3p, hsa-miR-1229-3p, hsa-miR-92b-3p, hsa-miR-34a-5p, hsa-miR-655-5p, hsa-miR-423-5p, hsa-miR-4724-5p, hsa-miR-6512-3p, hsa-let-7b-5p, hsa-miR-6089, hsa-miR-6831-5p, hsa-miR-6857-5p, hsa-miR-6819-5p, hsa-miR-32-5p, hsa-miR-8066, hsa-miR-30a-5p, hsa-miR-331-3p, hsa-miR-4324, hsa-miR-544a, hsa-miR-4437, hsa-miR-3135b, hsa-miR-361-5p,
hsa-miR-199b-3p, hsa-miR-134-3p, hsa-miR-6165, hsa-miR-4802-5p, hsa-miR-1226-3p, hsa-miR-129-5p, hsa-miR-4258, hsa-miR-197-5p, hsa-miR-520c-3p, hsa-miR-3170, hsa-miR-512-5p, hsa-miR-5690, hsa-miR-4663, hsa-miR-548ar-5p, hsa-miR-526b-3p, hsa-miR-484, hsa-miR-5698, hsa-miR-4639-3p, hsa-miR-4755-5p, hsa-miR-204-5p, hsa-miR-7843-3p, hsa-miR-146a-5p, hsa-miR-7852-3p, hsa-miR-7855-5p, hsa-miR-6777-3p,
hsa-miR-656-3p, hsa-miR-940, hsa-miR-6807-5p, hsa-miR-107, hsa-miR-4668-3p, hsa-miR-494-5p, hsa-miR-4316, hsa-miR-362-3p, hsa-miR-1292-3p, hsa-miR-6828-5p, hsa-miR-6768-5p, hsa-miR-1249-5p, hsa-miR-6839-5p, hsa-miR-520g-3p, hsa-miR-223-5p, hsa-miR-1287-5p, hsa-miR-6804-3p, hsa-miR-4478, hsa-miR-4436b-5p, hsa-miR-6893-5p, hsa-miR-512-3p, hsa-miR-365a-5p, hsa-miR-4458, hsa-miR-4434, hsa-miR-6852-5p,
hsa-miR-4714-5p, hsa-miR-3665, hsa-miR-4464, hsa-miR-6819-3p, hsa-miR-6829-3p, hsa-miR-6838-5p, hsa-miR-4672, hsa-miR-3064-5p, hsa-miR-652-3p, hsa-miR-4999-5p, hsa-miR-4433b-3p, hsa-miR-4778-3p, hsa-miR-7977, hsa-miR-6741-5p, hsa-miR-3915, hsa-miR-6509-3p, hsa-miR-372-3p, hsa-miR-6869-5p, hsa-miR-588, hsa-miR-3202, hsa-miR-6797-5p, hsa-miR-4273, hsa-miR-6503-3p, hsa-miR-1207-5p, hsa-miR-6761-5p,
hsa-miR-2113, hsa-miR-877-3p, hsa-miR-4649-3p, hsa-miR-323b-5p, hsa-miR-6791-5p, hsa-miR-3135a, hsa-miR-3136-3p, hsa-miR-4292, hsa-miR-192-5p, hsa-miR-197-3p, hsa-miR-3529-5p, hsa-miR-620, hsa-miR-488-3p, hsa-miR-143-3p, hsa-miR-3929, hsa-miR-195-5p, hsa-miR-1294, hsa-miR-608, hsa-miR-6770-5p, hsa-miR-3187-3p, hsa-miR-1245b-5p, hsa-miR-510-3p, hsa-miR-33b-5p, hsa-miR-675-3p, hsa-miR-1224-3p,
hsa-miR-548ay-5p, hsa-miR-182-3p, hsa-miR-548h-5p, hsa-miR-96-5p, hsa-miR-4284, hsa-miR-4796-3p, hsa-miR-623, hsa-miR-597-3p, hsa-miR-6504-5p, hsa-miR-1972, hsa-miR-513a-3p, hsa-miR-1268a, hsa-miR-3195, hsa-miR-3609, hsa-miR-4643, hsa-miR-567, hsa-miR-5006-3p, hsa-miR-3199, hsa-miR-1200, hsa-miR-106b-5p, hsa-miR-661, hsa-miR-4665-5p, hsa-miR-574-5p, hsa-miR-519b-3p, hsa-miR-548av-5p,
hsa-miR-6760-5p, hsa-miR-376c-3p, hsa-miR-4722-5p, hsa-miR-5693, hsa-miR-4674, hsa-miR-548ae-5p, hsa-miR-4435, hsa-miR-939-3p, hsa-miR-4644, hsa-miR-3120-5p, hsa-miR-7157-5p, hsa-miR-511-3p, hsa-miR-502-3p, hsa-miR-133a-3p, hsa-miR-513a-5p, hsa-miR-4693-5p, hsa-miR-1976, hsa-miR-4794, hsa-miR-8054, hsa-miR-370-3p, hsa-miR-302f, hsa-miR-6747-5p, hsa-miR-4793-3p, hsa-miR-6803-5p, hsa-miR-2392,
hsa-miR-4777-3p, hsa-miR-3184-5p, hsa-miR-5584-3p, hsa-miR-6511b-5p, hsa-miR-548w, hsa-miR-6805-5p, hsa-miR-8082, hsa-miR-744-5p, hsa-miR-3171, hsa-miR-17-5p, hsa-miR-6840-3p, hsa-miR-6083, hsa-miR-890, hsa-miR-122b-5p, hsa-miR-4725-5p, hsa-miR-6887-3p, hsa-miR-155-5p, hsa-miR-568, hsa-miR-28-5p, hsa-miR-576-5p, hsa-miR-7151-3p, hsa-miR-7114-5p, hsa-miR-3666, hsa-miR-1270, hsa-miR-6511a-5p,
hsa-miR-1915-3p, hsa-miR-132-3p, hsa-miR-603, hsa-miR-324-5p, hsa-miR-544b, hsa-miR-6855-5p, hsa-miR-1247-3p, hsa-miR-497-5p, hsa-miR-133b, hsa-miR-520h, hsa-miR-5703, hsa-miR-4476, hsa-miR-485-5p, hsa-miR-5586-5p, hsa-miR-4534, hsa-miR-27a-3p, hsa-miR-140-3p, hsa-miR-5572, hsa-miR-20a-5p, hsa-miR-105-5p, hsa-miR-4306, hsa-miR-6764-5p, hsa-miR-4651, hsa-miR-30b-5p, hsa-miR-16-5p,
hsa-miR-30e-5p, hsa-miR-4271, hsa-miR-7153-5p, hsa-miR-548j-5p, hsa-miR-218-5p, hsa-miR-6888-5p, hsa-miR-3611, hsa-miR-1268b, hsa-miR-5580-5p, hsa-miR-500b-3p, hsa-miR-765, hsa-miR-651-5p, hsa-miR-3158-5p, hsa-miR-4722-3p, hsa-miR-1184, hsa-miR-17-3p, hsa-miR-6737-5p, hsa-let-7e-5p, hsa-miR-4748, hsa-miR-2467-3p, hsa-miR-4799-5p, hsa-miR-190a-3p, hsa-miR-548aq-5p, hsa-miR-410-5p, hsa-miR-4753-3p,
hsa-miR-6833-5p, hsa-miR-450b-5p, hsa-let-7f-5p, hsa-miR-4716-5p, hsa-miR-4701-5p, hsa-miR-4446-5p, hsa-miR-143-5p, hsa-miR-6780b-5p, hsa-let-7c-5p, hsa-miR-23a-3p, hsa-miR-211-5p, hsa-miR-30d-5p, hsa-miR-1324, hsa-miR-373-3p, hsa-miR-378g, hsa-miR-5571-5p, hsa-miR-329-5p, hsa-miR-3159, hsa-miR-1287-3p, hsa-miR-3189-5p, hsa-miR-6810-5p, hsa-miR-3129-5p, hsa-miR-3157-3p, hsa-miR-590-3p, hsa-miR-548b-5p,
hsa-miR-6748-5p, hsa-miR-3692-5p, hsa-miR-3667-3p, hsa-miR-30d-3p, hsa-miR-4500, hsa-miR-944, hsa-miR-519c-3p, hsa-miR-4685-5p, hsa-miR-494-3p, hsa-miR-215-5p, hsa-miR-222-5p, hsa-miR-2117, hsa-miR-1910-3p, hsa-miR-100-5p, hsa-miR-664a-5p, hsa-miR-194-3p, hsa-miR-6727-3p, hsa-miR-619-5p, hsa-miR-4487, hsa-miR-548ak, hsa-miR-1245a, hsa-miR-4638-5p, hsa-miR-15a-5p, hsa-miR-6754-5p, hsa-miR-518a-5p,
hsa-miR-186-3p, hsa-miR-92a-3p, hsa-miR-26a-2-3p, hsa-miR-4664-5p, hsa-miR-10a-5p, hsa-miR-548an, hsa-miR-4510, hsa-let-7d-5p, hsa-miR-4691-3p, hsa-miR-1273c, hsa-miR-130a-3p, hsa-miR-93-5p, hsa-miR-5192, hsa-miR-6847-3p, hsa-miR-4509, hsa-miR-302e, hsa-miR-18b-3p, hsa-miR-152-5p, hsa-miR-125b-5p, hsa-miR-193b-5p, hsa-miR-769-3p, hsa-miR-6771-5p, hsa-miR-101-5p, hsa-miR-5681b, hsa-miR-4768-3p,
hsa-miR-181a-5p, hsa-miR-8062, hsa-miR-4728-5p, hsa-miR-4704-5p, hsa-miR-149-3p, hsa-miR-665, hsa-miR-562, hsa-miR-5001-3p, hsa-miR-6875-3p, hsa-miR-4755-3p, hsa-miR-3916, hsa-miR-6826-3p, hsa-miR-1229-5p, hsa-miR-4774-3p, hsa-miR-501-3p, hsa-miR-605-3p, hsa-miR-1297, hsa-miR-532-3p, hsa-miR-8057, hsa-miR-1252-5p, hsa-miR-4486, hsa-miR-548c-5p, hsa-miR-4516, hsa-miR-202-3p, hsa-miR-6821-5p,
hsa-miR-15b-5p, hsa-miR-6837-5p, hsa-miR-185-5p, hsa-miR-3689d, hsa-miR-7703, hsa-miR-4743-3p, hsa-miR-6890-3p, hsa-miR-19a-3p, hsa-miR-124-3p, hsa-miR-548a-5p, hsa-miR-3139, hsa-miR-5583-5p, hsa-miR-4726-3p, hsa-miR-377-5p, hsa-miR-510-5p, hsa-miR-3129-3p, hsa-miR-8485, hsa-miR-122-5p, hsa-miR-301a-3p, hsa-miR-3127-3p, hsa-miR-199a-3p, hsa-miR-4263, hsa-miR-7854-3p, hsa-miR-520a-3p, hsa-miR-3664-3p,
hsa-let-7i-5p, hsa-miR-3169, hsa-miR-127-5p, hsa-miR-578, hsa-miR-4515, hsa-miR-648, hsa-miR-3132, hsa-miR-181a-2-3p, hsa-miR-106a-5p, hsa-miR-548aw, hsa-miR-548ad-5p, hsa-miR-378a-5p, hsa-miR-4649-5p, hsa-miR-186-5p, hsa-miR-488-5p, hsa-miR-6513-3p, hsa-miR-4645-3p, hsa-miR-6812-5p, hsa-miR-6832-3p, hsa-miR-5697, hsa-miR-6784-3p, hsa-miR-7106-5p, hsa-miR-146b-5p, hsa-miR-30e-3p, hsa-miR-4708-5p,
hsa-miR-98-5p, hsa-miR-5092, hsa-miR-29a-3p, hsa-miR-5011-5p, hsa-miR-7156-5p, hsa-miR-8060, hsa-miR-548ab, hsa-miR-4441, hsa-miR-4712-3p, hsa-miR-1301-3p, hsa-miR-4763-3p, hsa-miR-130b-5p, hsa-miR-4433a-3p, hsa-miR-4310, hsa-miR-508-5p, hsa-miR-519a-3p, hsa-miR-1227-3p, hsa-miR-329-3p, hsa-miR-6720-5p, hsa-miR-6729-5p, hsa-miR-221-3p, hsa-miR-6749-3p, hsa-miR-342-3p, hsa-miR-548as-5p, hsa-miR-6734-3p,
hsa-miR-26b-5p, hsa-miR-424-5p, hsa-miR-5010-3p, hsa-miR-4772-3p, hsa-miR-302c-3p, hsa-miR-302a-3p, hsa-miR-6088, hsa-miR-6877-3p, hsa-miR-4770, hsa-miR-548bb-5p, hsa-miR-766-3p, hsa-miR-449b-3p, hsa-miR-4269, hsa-miR-892a, hsa-miR-2355-5p, hsa-miR-4700-3p, hsa-miR-409-3p, hsa-miR-6835-3p, hsa-miR-557, hsa-miR-515-5p, hsa-miR-4682, hsa-miR-4756-5p, hsa-miR-4789-5p, hsa-miR-2110, hsa-miR-6888-3p,
hsa-miR-7109-5p, hsa-miR-4524b-5p, hsa-miR-4465, hsa-miR-375-3p, hsa-miR-5699-5p, hsa-miR-6756-3p, hsa-miR-520b-3p, hsa-miR-342-5p, hsa-miR-6815-5p, hsa-miR-1321, hsa-miR-219b-3p, hsa-miR-3177-5p, hsa-miR-6880-5p, hsa-miR-141-5p, hsa-miR-374b-5p, hsa-miR-6499-3p, hsa-miR-7160-5p, hsa-miR-24-3p, hsa-miR-136-5p, hsa-miR-383-3p, hsa-miR-149-5p, hsa-miR-527, hsa-miR-6506-5p, hsa-miR-4725-3p, hsa-miR-378a-3p,
hsa-miR-193b-3p, hsa-miR-19b-3p, hsa-miR-541-5p, hsa-miR-378j, hsa-miR-7161-5p, hsa-miR-4717-5p, hsa-miR-26a-1-3p, hsa-miR-6893-3p, hsa-miR-548ap-5p, hsa-miR-4422, hsa-miR-142-3p, hsa-miR-7853-5p, hsa-miR-4293, hsa-miR-4736, hsa-miR-6835-5p, hsa-miR-3679-3p, hsa-miR-3921, hsa-miR-6808-5p, hsa-miR-6884-5p, hsa-miR-4267, hsa-miR-8068, hsa-miR-660-3p, hsa-miR-6814-5p, hsa-miR-6791-3p, hsa-miR-454-3p,
hsa-miR-7155-3p, hsa-miR-4455, hsa-miR-4291, hsa-miR-6715b-5p, hsa-miR-6859-5p, hsa-miR-6763-5p, hsa-miR-6129, hsa-miR-6876-5p, hsa-miR-1307-3p, hsa-miR-4762-5p, hsa-miR-4671-3p, hsa-miR-3142, hsa-miR-4739, hsa-miR-1277-5p, hsa-miR-6836-3p, hsa-miR-548l, hsa-miR-4710, hsa-miR-340-3p, hsa-miR-30a-3p, hsa-miR-519e-5p, hsa-miR-629-3p, hsa-miR-7110-5p, hsa-miR-3941, hsa-miR-1248, hsa-miR-548i,
hsa-miR-3927-3p, hsa-miR-3150a-3p, hsa-miR-637, hsa-miR-216a-5p, hsa-miR-4270, hsa-miR-8064, hsa-miR-4281, hsa-miR-125a-5p, hsa-miR-532-5p, hsa-miR-610, hsa-miR-3155b, hsa-miR-4653-5p, hsa-miR-4477a, hsa-miR-497-3p, hsa-miR-5006-5p, hsa-miR-3924, hsa-miR-760, hsa-miR-6746-5p, hsa-miR-218-2-3p, hsa-miR-4520-5p, hsa-miR-27a-5p, hsa-miR-520e-3p, hsa-miR-503-5p, hsa-miR-150-5p, hsa-miR-4703-3p,
hsa-miR-4740-3p, hsa-miR-3155a, hsa-miR-3149, hsa-miR-324-3p, hsa-miR-548u, hsa-miR-367-3p, hsa-miR-326, hsa-miR-4295, hsa-miR-548ah-5p, hsa-miR-29b-3p, hsa-miR-25-3p, hsa-miR-5189-3p, hsa-miR-548am-5p, hsa-miR-3160-3p, hsa-miR-6865-5p, hsa-miR-6792-5p, hsa-miR-7847-3p, hsa-miR-6747-3p, hsa-miR-3612, hsa-miR-1827, hsa-miR-6804-5p, hsa-miR-379-5p, hsa-miR-216b-5p, hsa-miR-548y, hsa-miR-6863,
hsa-miR-6133, hsa-miR-6867-5p, hsa-miR-6811-5p, hsa-miR-6862-3p, hsa-miR-2276-5p, hsa-miR-4778-5p, hsa-miR-10b-5p, hsa-miR-99a-3p, hsa-miR-4779, hsa-miR-450a-2-3p, hsa-miR-335-5p, hsa-miR-6758-5p, hsa-miR-203a-3p, hsa-miR-6795-3p, hsa-miR-500a-3p, hsa-miR-6883-5p, hsa-miR-1205, hsa-miR-6873-5p, hsa-miR-6849-3p, hsa-miR-363-3p, hsa-miR-4252, hsa-miR-302b-3p, hsa-miR-4279, hsa-miR-708-5p, hsa-miR-6796-3p,
hsa-miR-8079, hsa-miR-548o-5p, hsa-miR-6802-5p, hsa-miR-4524a-5p, hsa-miR-936, hsa-miR-7515, hsa-let-7g-5p, hsa-miR-582-5p, hsa-miR-548k, hsa-miR-6778-3p, hsa-miR-3918, hsa-miR-1275, hsa-miR-4775, hsa-miR-4484, hsa-miR-6842-5p, hsa-miR-99b-3p, hsa-miR-577, hsa-miR-4318, hsa-miR-4251, hsa-miR-548d-5p, hsa-miR-6785-5p, hsa-miR-6086, hsa-miR-5088-3p, hsa-miR-302d-3p, hsa-miR-559,
hsa-miR-646, hsa-miR-513b-5p, hsa-miR-4781-3p, hsa-miR-4531, hsa-miR-6820-5p, hsa-miR-548s, hsa-miR-1289, hsa-miR-3125, hsa-miR-4709-5p, hsa-miR-6127, hsa-miR-548au-5p, hsa-miR-1304-3p, hsa-miR-433-3p, hsa-miR-6878-5p, hsa-miR-4752, hsa-miR-301b-3p, hsa-miR-103a-3p, hsa-miR-520d-3p, hsa-miR-3714, hsa-miR-4329, hsa-miR-558, hsa-miR-650, hsa-miR-3176, hsa-miR-1-3p, hsa-miR-3154,
hsa-miR-101-3p, hsa-miR-6890-5p, hsa-miR-4533, hsa-miR-297, hsa-miR-6856-5p, hsa-miR-3928-3p, hsa-miR-20b-5p, hsa-miR-3925-3p, hsa-miR-6793-3p, hsa-miR-7155-5p, hsa-miR-6768-3p, hsa-miR-9-5p, hsa-miR-627-3p, hsa-miR-507, hsa-let-7a-5p, hsa-miR-18a-3p, hsa-miR-4328, hsa-miR-6741-3p, hsa-miR-23b-3p, hsa-miR-27b-3p, hsa-miR-8052, hsa-miR-6751-5p, hsa-miR-6752-5p, hsa-miR-1260b, hsa-miR-4260,
hsa-miR-6504-3p, hsa-miR-4257, hsa-miR-4758-3p, hsa-miR-26a-5p, hsa-miR-33a-3p, hsa-miR-365b-5p, hsa-miR-30c-5p, hsa-miR-519d-3p, hsa-miR-5680, hsa-miR-4438, hsa-miR-6851-5p, hsa-miR-4282, hsa-miR-4695-3p, hsa-miR-5089-5p, hsa-miR-6130, hsa-miR-4744, hsa-miR-1260a, hsa-miR-4503, hsa-miR-615-3p
